CASZ1 (castor zinc finger 1)
Homo sapiens, ChEA3 tissue library, other lower GI

Content: genes co-expressed with the factor in samples of this tissue

Co-expressed genes (300):
MAP7 CLDN3 SH2D3A TSPAN15 SERINC2 TMC4 CLDN4 PSD4 KRT7 EDN1 IRX3 CNKSR1 NPIPB3 EFNA1 TSPAN1 HAGH PILRB CDA BICDL2 GPAA1P2 GALE IL6R LLGL2 HNF1B AP1M2
GPRC5C ABCA7 PLAAT3 MT2A KRT19 RPS6KA2 SH2D4A KIF12 IGHMBP2 SLC30A2 ZMYND8 EZR GGT1 C2CD4B RP11-231C14.4 LSR PLA2G4B RASSF7 ATG9B STXBP2 AP2A2 NOXA1 DUSP23 MAGIX MT1M
SLPI PNPT1 INSC ACTMAP LRRFIP1 ARHGEF35 RAB11FIP4 FXYD3 DPP9 UCP2 C19orf33 MT1G LRRD1 SPINT1 MROH7 ICA1 PEDS1 LIMS4 C4BPA LTBR MKNK2 CLDN7 APOL1 SFN CDK11A
MAFF SYNGR2 NHERF2 BDH1 PPP1R13L CXCL14 GPAA1P1 AC019109.1 CLCF1 RP11-1223D19.1 PROSER2 ICOSLG AGPAT2 SLC16A3 RP11-290L7.5 TMPRSS4 RORC FAAH MT1E ABHD11 ISG20 IFT54 ATP13A2 FOXH1 PRRG3
CPTP CICP27 BACE2 HEBP2 CABP4 LARP1B PLXNA3 DDTL HDHD3 GRB7 TECRP1 LAD1 PCDH1 PFKP GPX1 DIPK1B HOXB5 ABCC3 CHKB-CPT1B ANKRD11 PAX2 SMARCA4 MARVELD3 TAOK3 WHAMM
TMC5 TUBA4A RAPGEF3 CDCP1 MT1F BAIAP3 INHBB DHRS3 MT1H ESRP2 NFATC2IP EXD3 BTBD6 SDCBP2 DEPP1 TNFSF10 RP11-680E19.1 PNPLA2 ANKRD18A MGLL R3HDM4 SLC27A4 PAX8 MT-CYB AC025335.1
ID1 CDK2AP2 CAPS RAB40B B4GALNT3 NUPR1 DYNC2I1 PLA2G2C GAST PLEKHM1 ANKLE2 FAM177A1 HOXB6 INPP5K DEFB1 ARSD SIRT7 FBXW4 ACKR1 KRT8P18 SH3GLB2 NEIL1 ARHGAP8 AC004019.10 CRIP1
AL928654.7 AC073065.3 ORMDL2 MPST E4F1 RDH13 C11orf52 ANKRD55 HOXB7 ZNF556 RNF39 DESI1 LYPLA2 INF2 AC069542.1 HOOK2 CHST6 CD200 EPS8L1 TMEM134 IRX5 PALM3 SLC6A12 S100A1 SYAP1
UPF2 WIPF2 SLC25A35 PROM2 OPRD1 RHEX TMEM92 ZNF688 FOXP1 GGTLC5P SLC25A45 RP5-1187M17.10 TMEM184A UQCRHL DNAAF1 ATOH8 RIPK3 DDX52 TSLIG3C APOL2 GJB1 SYTL3 MUC1 EXPH5 SELENOS
SLC35E1 KLK11 ITGA3 PHACTR4 CYS1 TMEM140 PEX26 S100P S100A10 TECPR1 CTRC DBNDD1 PITPNM1 ANKRD20A1 VRK3 SLAMF6 RNPEPL1 MUC20 SYNE4 TANGO2 VAMP8 CFAP97D1 WWC1 SLC60A1 LRRC75B
PLPP2 KRT18P17 DYNC1I2 CYB561 HID1 BCAM C6orf141 CLUH NR6A1 FHDC1 IER3 RASAL1 P2RX4 ASPSCR1 HINFP MTATP6P1 SLC44A4 LDHD MROH1 CLPTM1L ABCA3 ZNF321P SHROOM1 GIGYF2 MT1X
FOXA2 SACK1H LRRC8E UNC93B1 LIMS3 TMEM63A PRSS8 SMIM22 TRIM41 KDM4B NCALD MANSC1 LAMA5 CBFA2T2 ITGB4 MT-CO3 DDR1 CDHR4 P2RX5-TAX1BP3 JPT1 SPIRE2 PACS2 C15orf62 RPL17P22 EVPL
